Organism: Rattus norvegicus
Source: NCI-Nature Pathway Interaction Database, Enrichment Map gene sets
Note: members projected from human orthologs

Genes (51):
Abi1, Abi2, Actr2, Actr3, Arhgap5, Arhgdia, Arpc1b, Arpc2, Arpc3, Arpc4, Arpc5, Atf2, Baiap2, Bcar1, Brk1, Cdh1, Cfl1, Crk, Ctnna1, Ctnnb1, Cyba, Cybb, Iqgap1, Iqgap3, Jun,
Limk1, Map2k3, Map2k4, Map2k6, Map2k7, Map3k1, Map3k11, Mapk14, Mapk8, Mapk9, Ncf1, Ncf2, Nckap1, Noxa1, Noxo1, Pak1, Pak2, Pip5k1b, Pip5k1c, Plcb2, Rac1, Racgap1, Stat3, Stat5a, Wasf1,
Wasf2

Pathway: RAC1 signaling pathway
